Transcription factor: TGIF2 (TGFB induced factor homeobox 2)
Species: Homo sapiens
Database: ChEA3 tissue library, muscle
Content: genes co-expressed with the factor in samples of this tissue

Co-expressed genes (299):
MEX3A, SALL2, SINHCAF, HIC2, MACROH2A2, SOX12, PRKCZ, ZCCHC3, NINL, KDM5B, VANGL2, DCAF7, NONO, EZR, MAGED2, NIPSNAP1, KCNMB4, CBX2, RCOR2, ARL5B, IGF2BP1, PHF21B, CCNJL, PTH1R, BEX4,
ZC4H2, ARID3A, ISYNA1, MYCN, IGSF3, DLG3, BMF, EFNA4, SMO, MARCKSL1, RYBP, UNC119, GATA5, MGAT3, QPRT, VGLL4, SPSB4, PBX2, DNAJC6, CHD4, HDAC2, TRIM24, ZMYM3, TEAD2, SOX4,
KDM1A, PJA1, SREBF2, ZNF711, AKIRIN1, PNMA8A, MTA3, ZNF48, PCYT1B, PLEKHA8, SMARCE1, ZFP36L1, STK26, TMEFF1, LDHB, PTPRD, ADGRL1, CDC42BPG, JPH3, GATA4, ARID3B, DHRS13, CERS4, F11R, NOL4L,
MDFI, EFNB3, CCDC8, EHD4, DIPK1B, PNMA3, TLE6, LPAR2, ATP1A1, PGAM1, CDH3, NISCH, HNRNPK, EPOR, KHDRBS1, CMTM4, IGF2BP2, LRFN1, FGD1, CYTH2, H3-3A, DSG2, TRIM27, CTPS2, MIR1915HG,
KNDC1, SLC25A6, CAMSAP3, PHC1, EFNA3, RIMS3, ERBB2, CGNL1, TMEM125, GID8, DSC2, ADNP2, SMARCC1, FOXP4, PLPPR3, SYNGAP1, NLGN3, WDR6, FBN2, EPHB3, RPS6KA1, ZBTB5, NAT14, ATXN7L3B, CMTM3,
IRF2BPL, NSUN7, ARMCX6, ELFN1, FAM169A, LRRC1, HIP1, SHC2, USP11, YWHAZ, MPP2, EMILIN2, EHMT2, HMGN1, IST1, ADGRB2, SPPL3, TRIM28, RNF44, ARHGAP42, ETV1, ZNRF3, ANP32A, PRRC2B, PRMT6,
BMP7, MACROH2A1, ZNF286A, TSPYL3, MSANTD3-TMEFF1, MAGEF1, OGDHL, BIK, SGPL1, PFKP, DMRTC1B, LRATD2, CHMP4C, RASSF7, COQ8B, SMARCA1, WASF1, IGF2BP3, KCTD15, RBM15B, RHPN2, TMEM51, NAP1L1, TSPAN6, DDR1,
SDK2, PRXL2B, TMEM185A, STMN1, HMGB3, ZC2HC1A, CDCA7L, ZNF467, SORD, KIF26B, SPIN1, HNRNPA0, FOXH1, BAMBI, WDR86, SLC30A3, PURG, VPS37D, CXADR, FRMD4B, TCF3, SUCO, CENPVL1, RP11-141O19.1, HOOK1,
BCL9, KRT8, RNMT, ZBTB12, CASKIN1, MSH6, TDRP, CDC23, ARHGAP39, KCNIP4, SHROOM2, SETD5, GJA3, WEE1, DSP, ISOC1, SPINT2, ITM2C, CEP57, PHF13, TBX20, KMT5C, BRSK1, PDK1, LINGO1,
PLEKHG4B, TIA1, E2F5, EPB41L3, TSEN54, FAM131C, SAMTOR, CPSF1, ABI2, C20orf96, RASL11B, HAPLN4, PAFAH1B3, GNAS, CBX4, PHF24, ELAVL1, PKP2, ASXL3, ZNF618, CDH2, DMRTC1, SLC36A4, CLTRN, SMARCA4,
SMAD6, CYFIP2, AL034550.1, ERF, GCK, DACT1, GRIP1, WDR45B, SPINDOC, HCN4, PDE6B, PALM2AKAP2, FGF18, NME4, FBXL19, TUBB2B, LLGL2, FANCF, CXXC4, SLC25A5, RPL5, PAQR6, GATA6, CELSR1, SSBP3,
WSB1, GGA2, PCDH7, FGFR3, PLAG1, MAPRE1, SMIM1, CLDN6, DVL2, NELFA, BCL11A, TET3, CCDC183, KCNJ5, ARID1A, HNRNPUL1, TLNRD1, REEP6, POGK, SIPA1L2, SMARCB1, CERS6, COL18A1, C1orf226
